PD230299
Homo sapiens, Probes & Drugs

Targets (8):
- ALDH1A1 (aldehyde dehydrogenase 1 family member A1): biochemical pActivity 4.45
- HPGD (15-hydroxyprostaglandin dehydrogenase): biochemical pActivity 4.45
- NPC1 (NPC intracellular cholesterol transporter 1): biochemical pActivity 5.55
- RAB9A (RAB9A, member RAS oncogene family): biochemical pActivity 5.5
- FFP: biochemical pActivity 4.3
- KDM4E (lysine demethylase 4E): biochemical pActivity 4.45
- HSD17B10 (hydroxysteroid 17-beta dehydrogenase 10): biochemical pActivity 4.5
- MAPT (microtubule associated protein tau): biochemical pActivity 5.9
